congenital myopathy 1B
Homo sapiens, Alliance of Genome Resources disease annotations

A congenital myopathy that is characterized by multiple areas of reduced mitochondrial oxidative activity running along a limited extent of the longitudinal axis of the muscle fiber, so-called 'minicores' and that has material basis in homozygous or compound heterozygous mutation in the RYR1 gene on chromosome 19q13. Multiminocore disease is broadly classified into four groups: classic form, moderate form with hand involvement, antenatal form with arthrogryposis multiplex congenita, and ophthalmoplegic form.

Identifier: DOID:0080991
Synonyms: autosomal recessive congenital myopathy 1B; CMYO1B; CMYP1B; CONGENITAL MULTICORE MYOPATHY WITH EXTERNAL OPHTHALMOPLEGIA; minicore disease; minicore myopathy
Parent terms: is a congenital myopathy; is a congenital structural myopathy; is a ophthalmoplegia
Evidence codes: IAGP association of genotype and phenotype; IEA electronic annotation

Associated genes (1):
- RYR1 (ryanodine receptor 1): implicated via orthology, IEA based on Ryr1 (Mmu) | implicated, IAGP
